Organism: Candida parapsilosis CDC317
Source: Gene Ontology annotations
Aspect: biological process
Evidence codes: IEA electronic annotation

Genes annotated directly (2):
- DLH1: acts upstream of or within, IEA
- RAD51: acts upstream of or within, IEA

GO term: DNA recombinase assembly
The aggregation, arrangement and bonding together of strand exchange proteins (recombinases) into higher order oligomers on single-stranded DNA.
Identifier: GO:0000730
Synonyms: Rad51 nucleoprotein filament formation
Parent terms: is a protein-DNA complex assembly; is a DNA repair complex assembly; part of double-strand break repair via synthesis-dependent strand annealing
